# achromatopsia 4

Organism: Homo sapiens
Source: Rat Genome Database disease ontology annotations
Evidence codes: EXP inferred from experiment; IAGP association of genotype and phenotype; ISS sequence or structural similarity

An achromatopsia that has material basis in homozygous or compound heterozygous mutation in the GNAT2 gene on chromosome 1p13.

Genes annotated directly (1):
- GNAT2 (G protein subunit alpha transducin 2): EXP from CTD; IAGP from ClinVar; IAGP from OMIM; 6 more

Identifier: DOID:0110010
Synonyms: ACHM4; GNAT2-RELATED CONDITION; GNAT2-RELATED DISORDERS
Parent terms: is a achromatopsia; is a Hereditary Eye Diseases
